# NONHSAG033553

Organism: Homo sapiens
Source: miEAA, NPInter mature

microRNAs (1):
hsa-miR-103a-2-5p
